SB-390771
Homo sapiens, Probes & Drugs

Targets (8):
- AKT3 (AKT serine/threonine kinase 3): inhibitor; biochemical pActivity 5.71
- GSK3B (glycogen synthase kinase 3 beta): biochemical pActivity 6.33
- DDX3X (DEAD-box helicase 3 X-linked): inhibitor; biochemical pActivity 5.67
- RIOK2 (RIO kinase 2): inhibitor; biochemical pActivity 5.61
- AKT1 (AKT serine/threonine kinase 1): inhibitor; biochemical pActivity 5.69
- STK10 (serine/threonine kinase 10): biochemical pActivity 5.39
- SLK (STE20 like kinase): biochemical pActivity 6.13
- GSK3A (glycogen synthase kinase 3 alpha): biochemical pActivity 6.33
